Organism: Homo sapiens
Source: Harmonizome dataset GeneRIF Biological Term Annotations
Set type: biological term
Association: gene-biological term associations from literature-supported statements describing functions of genes
Measurement: association by literature curation

Genes (7):
CRP, CYP2C19, FABP3, IL33R, ITGB3, NPPB, TNF

Set: oneyear
